# MTRNR2L11

Organism: Homo sapiens
Source: miEAA, miRTarBase mature

microRNAs (52):
- hsa-miR-10b-5p
- hsa-miR-197-5p
- hsa-miR-1225-5p
- hsa-miR-3132
- hsa-miR-4677-5p
- hsa-miR-3663-5p
- hsa-miR-6867-5p
- hsa-miR-1229-5p
- hsa-miR-3664-5p
- hsa-miR-631
- hsa-miR-6879-3p
- hsa-miR-6802-3p
- hsa-miR-4539
- hsa-miR-4714-5p
- hsa-miR-3117-3p
- hsa-miR-5100
- hsa-miR-3650
- hsa-miR-5688
- hsa-miR-8083
- hsa-miR-26b-3p
- hsa-miR-6774-5p
- hsa-miR-6839-5p
- hsa-miR-635
- hsa-miR-6732-3p
- hsa-miR-4330
- hsa-miR-6793-3p
- hsa-miR-6503-5p
- hsa-miR-4738-3p
- hsa-miR-370-5p
- hsa-miR-6764-3p
- hsa-miR-3169
- hsa-miR-22-5p
- hsa-miR-7-1-3p
- hsa-miR-495-3p
- hsa-miR-1266-3p
- hsa-miR-2116-5p
- hsa-miR-10a-5p
- hsa-miR-4527
- hsa-miR-7107-3p
- hsa-miR-4455
- hsa-miR-7-2-3p
- hsa-miR-6753-3p
- hsa-miR-619-3p
- hsa-miR-3646
- hsa-miR-7152-3p
- hsa-miR-378j
- hsa-miR-514a-5p
- hsa-miR-4680-5p
- hsa-miR-6824-3p
- hsa-miR-4759
- hsa-miR-3661
- hsa-miR-1288-5p
